# protein export from nucleus (GO:0006611)

Organism: Homo sapiens
Source: miEAA, GO Annotations indirect mature

microRNAs (611):
hsa-let-7b-5p, hsa-miR-1-3p, hsa-miR-100-3p, hsa-miR-100-5p, hsa-miR-101-3p, hsa-miR-103a-3p, hsa-miR-106a-5p, hsa-miR-106b-5p, hsa-miR-10a-5p, hsa-miR-10b-5p, hsa-miR-1180-3p, hsa-miR-1184, hsa-miR-1197, hsa-miR-1207-5p, hsa-miR-122-5p, hsa-miR-1225-3p, hsa-miR-1227-3p, hsa-miR-1227-5p, hsa-miR-1234-3p, hsa-miR-1236-3p, hsa-miR-1237-3p, hsa-miR-1237-5p, hsa-miR-124-3p, hsa-miR-1245b-3p, hsa-miR-1247-3p,
hsa-miR-1250-3p, hsa-miR-1250-5p, hsa-miR-1252-3p, hsa-miR-1253, hsa-miR-125a-5p, hsa-miR-1260b, hsa-miR-1266-5p, hsa-miR-127-5p, hsa-miR-1273h-5p, hsa-miR-1275, hsa-miR-128-3p, hsa-miR-1285-3p, hsa-miR-129-1-3p, hsa-miR-129-2-3p, hsa-miR-1292-3p, hsa-miR-1297, hsa-miR-1301-3p, hsa-miR-1304-3p, hsa-miR-130a-3p, hsa-miR-130b-3p, hsa-miR-130b-5p, hsa-miR-1321, hsa-miR-133b, hsa-miR-1343-3p, hsa-miR-137-3p,
hsa-miR-140-5p, hsa-miR-142-3p, hsa-miR-142-5p, hsa-miR-143-5p, hsa-miR-144-3p, hsa-miR-145-3p, hsa-miR-1468-3p, hsa-miR-146a-5p, hsa-miR-146b-5p, hsa-miR-148a-5p, hsa-miR-149-3p, hsa-miR-149-5p, hsa-miR-150-5p, hsa-miR-152-3p, hsa-miR-153-5p, hsa-miR-155-5p, hsa-miR-15a-5p, hsa-miR-15b-5p, hsa-miR-16-1-3p, hsa-miR-16-5p, hsa-miR-17-3p, hsa-miR-17-5p, hsa-miR-181a-5p, hsa-miR-181b-5p, hsa-miR-181c-5p,
hsa-miR-181d-5p, hsa-miR-1827, hsa-miR-184, hsa-miR-185-3p, hsa-miR-185-5p, hsa-miR-186-5p, hsa-miR-18a-3p, hsa-miR-1908-5p, hsa-miR-1909-3p, hsa-miR-1910-3p, hsa-miR-1910-5p, hsa-miR-1914-3p, hsa-miR-192-5p, hsa-miR-193b-3p, hsa-miR-195-5p, hsa-miR-197-3p, hsa-miR-1976, hsa-miR-19a-3p, hsa-miR-19b-3p, hsa-miR-200b-3p, hsa-miR-200c-3p, hsa-miR-203a-3p, hsa-miR-203a-5p, hsa-miR-203b-3p, hsa-miR-204-5p,
hsa-miR-205-3p, hsa-miR-205-5p, hsa-miR-2054, hsa-miR-20a-3p, hsa-miR-20a-5p, hsa-miR-20b-5p, hsa-miR-21-5p, hsa-miR-211-5p, hsa-miR-2113, hsa-miR-216a-3p, hsa-miR-216a-5p, hsa-miR-216b-5p, hsa-miR-218-5p, hsa-miR-22-3p, hsa-miR-22-5p, hsa-miR-222-3p, hsa-miR-224-5p, hsa-miR-2276-5p, hsa-miR-2277-3p, hsa-miR-2278, hsa-miR-23b-3p, hsa-miR-24-3p, hsa-miR-2467-3p, hsa-miR-2681-3p, hsa-miR-26a-5p,
hsa-miR-26b-5p, hsa-miR-29a-3p, hsa-miR-29b-1-5p, hsa-miR-29b-3p, hsa-miR-301a-3p, hsa-miR-301b-3p, hsa-miR-302b-5p, hsa-miR-302c-5p, hsa-miR-302d-5p, hsa-miR-3065-5p, hsa-miR-3074-3p, hsa-miR-30a-3p, hsa-miR-30a-5p, hsa-miR-30b-3p, hsa-miR-30b-5p, hsa-miR-30c-1-3p, hsa-miR-30c-2-3p, hsa-miR-30c-5p, hsa-miR-30d-3p, hsa-miR-30d-5p, hsa-miR-30e-3p, hsa-miR-30e-5p, hsa-miR-31-3p, hsa-miR-31-5p, hsa-miR-3116,
hsa-miR-3120-3p, hsa-miR-3122, hsa-miR-3127-3p, hsa-miR-3133, hsa-miR-3135a, hsa-miR-3135b, hsa-miR-3141, hsa-miR-3148, hsa-miR-3157-5p, hsa-miR-3161, hsa-miR-3164, hsa-miR-3165, hsa-miR-3170, hsa-miR-3175, hsa-miR-3179, hsa-miR-3180, hsa-miR-3180-3p, hsa-miR-3187-5p, hsa-miR-3188, hsa-miR-3190-3p, hsa-miR-3192-5p, hsa-miR-3196, hsa-miR-320a-3p, hsa-miR-323a-5p, hsa-miR-324-3p,
hsa-miR-324-5p, hsa-miR-328-3p, hsa-miR-329-3p, hsa-miR-330-3p, hsa-miR-331-3p, hsa-miR-335-3p, hsa-miR-339-5p, hsa-miR-33a-3p, hsa-miR-340-3p, hsa-miR-342-3p, hsa-miR-346, hsa-miR-34a-3p, hsa-miR-34a-5p, hsa-miR-3529-3p, hsa-miR-3609, hsa-miR-361-5p, hsa-miR-3612, hsa-miR-3613-3p, hsa-miR-3614-5p, hsa-miR-3617-3p, hsa-miR-362-3p, hsa-miR-3620-3p, hsa-miR-3622a-3p, hsa-miR-3622b-3p, hsa-miR-3622b-5p,
hsa-miR-3646, hsa-miR-3652, hsa-miR-3658, hsa-miR-365a-3p, hsa-miR-365b-3p, hsa-miR-3662, hsa-miR-3663-3p, hsa-miR-3664-3p, hsa-miR-3665, hsa-miR-3666, hsa-miR-3667-3p, hsa-miR-3671, hsa-miR-3672, hsa-miR-3681-3p, hsa-miR-3689a-3p, hsa-miR-3689b-3p, hsa-miR-3689c, hsa-miR-3689d, hsa-miR-369-3p, hsa-miR-370-5p, hsa-miR-371a-5p, hsa-miR-371b-5p, hsa-miR-372-5p, hsa-miR-373-5p, hsa-miR-374a-5p,
hsa-miR-374b-5p, hsa-miR-375-3p, hsa-miR-377-3p, hsa-miR-377-5p, hsa-miR-378a-5p, hsa-miR-378g, hsa-miR-382-5p, hsa-miR-383-3p, hsa-miR-3913-5p, hsa-miR-3914, hsa-miR-412-3p, hsa-miR-421, hsa-miR-422a, hsa-miR-423-3p, hsa-miR-424-5p, hsa-miR-425-3p, hsa-miR-4252, hsa-miR-4257, hsa-miR-4260, hsa-miR-4270, hsa-miR-4277, hsa-miR-4278, hsa-miR-4279, hsa-miR-4282, hsa-miR-429,
hsa-miR-4292, hsa-miR-4295, hsa-miR-4300, hsa-miR-4306, hsa-miR-4307, hsa-miR-4314, hsa-miR-4328, hsa-miR-4418, hsa-miR-4423-5p, hsa-miR-4428, hsa-miR-4430, hsa-miR-4433a-3p, hsa-miR-4441, hsa-miR-4447, hsa-miR-4453, hsa-miR-4462, hsa-miR-4465, hsa-miR-4467, hsa-miR-4468, hsa-miR-4469, hsa-miR-4472, hsa-miR-4476, hsa-miR-4477a, hsa-miR-4486, hsa-miR-4488,
hsa-miR-4491, hsa-miR-4495, hsa-miR-450a-1-3p, hsa-miR-4514, hsa-miR-4518, hsa-miR-451a, hsa-miR-451b, hsa-miR-4524b-3p, hsa-miR-4525, hsa-miR-4533, hsa-miR-4534, hsa-miR-4536-3p, hsa-miR-4538, hsa-miR-454-3p, hsa-miR-455-3p, hsa-miR-4644, hsa-miR-4649-5p, hsa-miR-4651, hsa-miR-4657, hsa-miR-4660, hsa-miR-4665-5p, hsa-miR-4671-5p, hsa-miR-4688, hsa-miR-4691-3p, hsa-miR-4691-5p,
hsa-miR-4692, hsa-miR-4693-3p, hsa-miR-4695-5p, hsa-miR-4696, hsa-miR-4697-5p, hsa-miR-4699-5p, hsa-miR-4704-3p, hsa-miR-4706, hsa-miR-4709-5p, hsa-miR-4722-3p, hsa-miR-4723-5p, hsa-miR-4728-5p, hsa-miR-4736, hsa-miR-4739, hsa-miR-4749-5p, hsa-miR-4753-3p, hsa-miR-4755-5p, hsa-miR-4756-3p, hsa-miR-4756-5p, hsa-miR-4760-3p, hsa-miR-4761-5p, hsa-miR-4763-3p, hsa-miR-4766-5p, hsa-miR-4768-5p, hsa-miR-4774-5p,
hsa-miR-4775, hsa-miR-4779, hsa-miR-4781-3p, hsa-miR-4787-5p, hsa-miR-4793-3p, hsa-miR-4797-5p, hsa-miR-4804-5p, hsa-miR-483-3p, hsa-miR-484, hsa-miR-485-5p, hsa-miR-486-3p, hsa-miR-497-5p, hsa-miR-5001-3p, hsa-miR-5006-3p, hsa-miR-5009-3p, hsa-miR-500a-3p, hsa-miR-5010-3p, hsa-miR-5010-5p, hsa-miR-504-3p, hsa-miR-504-5p, hsa-miR-5047, hsa-miR-505-3p, hsa-miR-508-5p, hsa-miR-5088-3p, hsa-miR-509-3-5p,
hsa-miR-509-5p, hsa-miR-516a-5p, hsa-miR-517a-3p, hsa-miR-517b-3p, hsa-miR-517c-3p, hsa-miR-5189-5p, hsa-miR-5192, hsa-miR-5194, hsa-miR-5197-3p, hsa-miR-519a-3p, hsa-miR-519b-3p, hsa-miR-519c-3p, hsa-miR-519d-3p, hsa-miR-520f-5p, hsa-miR-526b-3p, hsa-miR-539-5p, hsa-miR-548a-5p, hsa-miR-548ab, hsa-miR-548ad-5p, hsa-miR-548ae-5p, hsa-miR-548ah-5p, hsa-miR-548aj-5p, hsa-miR-548ak, hsa-miR-548am-5p, hsa-miR-548ap-5p,
hsa-miR-548aq-5p, hsa-miR-548ar-5p, hsa-miR-548as-5p, hsa-miR-548au-5p, hsa-miR-548av-3p, hsa-miR-548av-5p, hsa-miR-548aw, hsa-miR-548ay-5p, hsa-miR-548az-5p, hsa-miR-548b-5p, hsa-miR-548bb-5p, hsa-miR-548c-3p, hsa-miR-548c-5p, hsa-miR-548d-5p, hsa-miR-548e-5p, hsa-miR-548f-5p, hsa-miR-548g-3p, hsa-miR-548g-5p, hsa-miR-548h-5p, hsa-miR-548i, hsa-miR-548j-5p, hsa-miR-548k, hsa-miR-548l, hsa-miR-548n, hsa-miR-548o-5p,
hsa-miR-548p, hsa-miR-548t-5p, hsa-miR-548w, hsa-miR-548x-5p, hsa-miR-548y, hsa-miR-552-5p, hsa-miR-5572, hsa-miR-5586-3p, hsa-miR-559, hsa-miR-5590-3p, hsa-miR-5591-5p, hsa-miR-567, hsa-miR-5681a, hsa-miR-5681b, hsa-miR-5683, hsa-miR-5692a, hsa-miR-5692b, hsa-miR-5692c, hsa-miR-5696, hsa-miR-5697, hsa-miR-5698, hsa-miR-5701, hsa-miR-5702, hsa-miR-574-3p, hsa-miR-576-3p,
hsa-miR-577, hsa-miR-579-3p, hsa-miR-584-3p, hsa-miR-590-3p, hsa-miR-590-5p, hsa-miR-599, hsa-miR-6077, hsa-miR-6079, hsa-miR-608, hsa-miR-6085, hsa-miR-6086, hsa-miR-6089, hsa-miR-6090, hsa-miR-612, hsa-miR-6124, hsa-miR-6132, hsa-miR-6134, hsa-miR-615-3p, hsa-miR-615-5p, hsa-miR-616-5p, hsa-miR-618, hsa-miR-623, hsa-miR-625-5p, hsa-miR-627-5p, hsa-miR-633,
hsa-miR-635, hsa-miR-637, hsa-miR-642a-5p, hsa-miR-6499-3p, hsa-miR-650, hsa-miR-6500-3p, hsa-miR-6501-5p, hsa-miR-6511a-5p, hsa-miR-6512-3p, hsa-miR-6513-3p, hsa-miR-6513-5p, hsa-miR-6515-3p, hsa-miR-6516-5p, hsa-miR-661, hsa-miR-663a, hsa-miR-664a-3p, hsa-miR-664b-3p, hsa-miR-665, hsa-miR-668-3p, hsa-miR-671-5p, hsa-miR-6715b-3p, hsa-miR-6716-3p, hsa-miR-6720-5p, hsa-miR-6721-5p, hsa-miR-6722-3p,
hsa-miR-6726-5p, hsa-miR-6727-3p, hsa-miR-6729-5p, hsa-miR-6730-3p, hsa-miR-6731-5p, hsa-miR-6732-5p, hsa-miR-6736-3p, hsa-miR-6737-5p, hsa-miR-6738-5p, hsa-miR-6742-3p, hsa-miR-6743-5p, hsa-miR-6747-3p, hsa-miR-6749-3p, hsa-miR-675-5p, hsa-miR-6752-5p, hsa-miR-6754-5p, hsa-miR-6756-3p, hsa-miR-6756-5p, hsa-miR-6762-3p, hsa-miR-6766-5p, hsa-miR-6770-3p, hsa-miR-6771-3p, hsa-miR-6774-5p, hsa-miR-6777-3p, hsa-miR-6777-5p,
hsa-miR-6778-3p, hsa-miR-6779-5p, hsa-miR-6780a-5p, hsa-miR-6782-5p, hsa-miR-6783-3p, hsa-miR-6783-5p, hsa-miR-6785-5p, hsa-miR-6787-3p, hsa-miR-6787-5p, hsa-miR-6788-5p, hsa-miR-6789-5p, hsa-miR-6791-3p, hsa-miR-6791-5p, hsa-miR-6792-3p, hsa-miR-6794-3p, hsa-miR-6799-5p, hsa-miR-6802-5p, hsa-miR-6807-5p, hsa-miR-6808-5p, hsa-miR-6809-3p, hsa-miR-6812-5p, hsa-miR-6813-5p, hsa-miR-6815-5p, hsa-miR-6816-5p, hsa-miR-6819-5p,
hsa-miR-6820-3p, hsa-miR-6820-5p, hsa-miR-6824-5p, hsa-miR-6825-5p, hsa-miR-6827-3p, hsa-miR-6827-5p, hsa-miR-6828-5p, hsa-miR-6829-3p, hsa-miR-6829-5p, hsa-miR-6833-3p, hsa-miR-6833-5p, hsa-miR-6836-3p, hsa-miR-6836-5p, hsa-miR-6838-3p, hsa-miR-6838-5p, hsa-miR-6840-3p, hsa-miR-6842-5p, hsa-miR-6844, hsa-miR-6845-3p, hsa-miR-6846-5p, hsa-miR-6847-3p, hsa-miR-6848-5p, hsa-miR-6849-3p, hsa-miR-6851-5p, hsa-miR-6852-5p,
hsa-miR-6855-5p, hsa-miR-6860, hsa-miR-6864-3p, hsa-miR-6865-5p, hsa-miR-6870-5p, hsa-miR-6873-3p, hsa-miR-6876-5p, hsa-miR-6878-5p, hsa-miR-6880-5p, hsa-miR-6883-5p, hsa-miR-6889-5p, hsa-miR-6890-3p, hsa-miR-6892-3p, hsa-miR-6893-5p, hsa-miR-6894-5p, hsa-miR-7-5p, hsa-miR-7106-5p, hsa-miR-7107-5p, hsa-miR-7110-5p, hsa-miR-7111-5p, hsa-miR-7154-3p, hsa-miR-7159-5p, hsa-miR-744-3p, hsa-miR-744-5p, hsa-miR-759,
hsa-miR-765, hsa-miR-766-3p, hsa-miR-766-5p, hsa-miR-767-3p, hsa-miR-7703, hsa-miR-7704, hsa-miR-7847-3p, hsa-miR-7977, hsa-miR-8054, hsa-miR-8062, hsa-miR-8065, hsa-miR-8071, hsa-miR-8081, hsa-miR-8084, hsa-miR-8085, hsa-miR-8485, hsa-miR-873-3p, hsa-miR-873-5p, hsa-miR-875-3p, hsa-miR-877-3p, hsa-miR-885-3p, hsa-miR-887-5p, hsa-miR-888-3p, hsa-miR-920, hsa-miR-92a-2-5p,
hsa-miR-92a-3p, hsa-miR-92b-3p, hsa-miR-93-5p, hsa-miR-937-5p, hsa-miR-938, hsa-miR-939-3p, hsa-miR-940, hsa-miR-944, hsa-miR-9500, hsa-miR-96-3p, hsa-miR-98-5p
